Organism: Caenorhabditis elegans
Source: WormEnrichr library GO Biological Process AutoRIF Predicted zscore
Set type: genes predicted for the term from their co-expression with genes already linked to it

Genes (199):
glb-23, cho-1, T13A10.2, jnk-1, nanp-1, K11H12.9, flp-12, T04C9.1, mps-1, flp-19, gpr-158, kcnl-3, cwp-5, ilcr-1, flp-1, dop-2, mec-7, dmsr-3, frpr-3, F58H1.7, sbt-1, daf-37, gbb-2, glb-4, arrd-6,
pghm-1, ZC443.4, hecw-1, DH11.5, acy-2, nmr-2, nlp-99, F46B6.9, T02D1.4, frpr-18, cal-4, srx-2, mod-5, nssp-61, nssp-52, kvs-1, C34B4.3, ser-7, lgc-30, unc-79, trp-4, npr-16, tbc-8, K09E4.4, nlp-8,
ser-3, irk-1, glb-3, twk-17, F54G2.1, glr-5, mgl-3, sre-23, F54C9.7, nlp-50, lron-4, ser-2, kcnl-1, mfsd-6, trk-1, osm-3, nssp-80, pdfr-1, W05E10.5, arcp-1, flp-15, dmsr-8, seb-3, qui-1, frpr-2,
sue-1, npr-43, exp-2, R02D5.6, capa-1, glc-3, flp-5, dgk-5, lron-5, ins-17, F20A1.4, kvs-3, srw-71, VM106R.1, droe-4, sphr-1, sra-12, drn-1, K02F2.5, zig-5, flp-2, npr-25, npr-27, madd-4, ZK54.3,
snt-3, tmem-132, pll-1, B0361.4, R10F2.5, mtd-1, kvs-2, snt-4, C03H5.6, kcnl-4, gpa-14, pdf-1, dmsr-5, cdka-1, nmr-1, glb-25, nlp-64, Y106G6G.2, unc-25, F10E7.9, glb-24, lgc-58, nlp-10, T28D6.5, ssr-2,
gnrr-5, F02C12.2, mec-18, nca-2, pgal-1, oig-5, Y67D8C.23, npr-10, T04A8.18, nlp-21, unc-77, npr-18, acr-2, prhg-1, lgc-56, lite-1, Y54G2A.21, egl-47, eat-4, rbf-1, lron-6, ncx-4, tyra-3, lgc-57, rga-6,
npr-7, osm-1, egl-36, ttr-39, twk-48, snn-1, ZK1307.7, dop-5, mec-9, sul-2, apt-9, jip-1, T27A10.2, cha-1, scd-2, nlp-18, C03E10.3, Y37E11AL.1, T10G3.8, srsy-2, cab-1, clh-2, F37A4.6, srw-10, dct-15,
npr-29, nlp-13, ckr-1, egl-21, T09B9.3, R13H7.2, ida-1, nlp-14, crf-1, npr-2, nrx-1, F20D6.8, Y41D4B.1, nssp-30, nrsn-1, snet-1, lgc-38, flp-9, tkr-2, gar-2, gcy-18, str-38, dmsr-6, Y53F4B.12

Set: aspartate family amino acid catabolic process (GO:0009068)
